GO term: immunoglobulin complex, circulating
Species: Homo sapiens
Database: Gene Ontology annotations
Description: An immunoglobulin complex that is secreted into extracellular space and found in mucosal areas or other tissues or circulating in the blood or lymph. In its canonical form, a circulating immunoglobulin complex is composed of two identical heavy chains and two identical light chains, held together by disulfide bonds. Some forms of are polymers of the basic structure and contain additional components such as J-chain and the secretory component.
Identifier: GO:0042571
Synonyms: antibody
Parent terms: is a immunoglobulin complex; is a extracellular protein-containing complex
Child terms with annotated genes: IgA immunoglobulin complex, circulating (5); IgM immunoglobulin complex, circulating (3)
Aspect: cellular component
Evidence codes: IBA biological aspect of ancestor

Genes annotated directly: part of, IBA (8):
IGHD, IGHG4, IGHG2, IGHG3, IGHG1, IGHE, IGHA1, IGHA2

Further genes annotated to more specific terms (4):
IGHM, PIGR, IGKV3-20, JCHAIN
